Disease: ovarian dysgenesis 2
Species: Xenopus tropicalis
Database: Alliance of Genome Resources disease annotations
Description: A 46 XX gonadal dysgenesis that has material basis in mutation in the BMP15 gene on chromosome Xp11.
Identifier: DOID:0080494
Synonyms: BMP15-RELATED DISORDER; hypergonadotropic ovarian dysgenesis, X-linked; hypergonadotropic ovarian failure due to ovarian dysgenesis; ODG2
Parent terms: is a X-linked monogenic disease; is a 46 XX gonadal dysgenesis
Evidence codes: IEA electronic annotation

Associated genes (1):
- bmp15 (bone morphogenetic protein 15): implicated via orthology, IEA based on BMP15 (Hsa)
